Organism: Caenorhabditis elegans
Source: WormEnrichr library Coexpression Predicted GO Molecular Function 2018
Set type: genes predicted for the term from their co-expression with genes already linked to it

Genes (173):
aat-6, abhd-3.2, AC3.5, acl-7, acox-1.4, adk-1, ads-1, aldo-1, alh-12, alh-6, amt-4, anmt-2, apy-1, aqp-7, aqp-8, asb-2, asg-2, asp-1, asp-2, asp-3, asp-5, azin-1, B0303.11, bcat-1, best-14,
C04E12.4, C14H10.3, C18B2.5, C26B9.5, C31H5.6, C45E5.1, C46G7.1, cah-4, cept-1, cpna-1, cpr-5, cpz-2, cri-3, csq-1, ctsa-2, ctsa-3.1, cyc-2.1, daf-22, dhcr-24, dhs-3, dlk-1, dnpp-1, dpyd-1, eat-6, ech-5,
eelo-2, eif-3.H, elo-1, elo-2, endu-2, eppl-1, eps-8, etfa-1, exc-15, F09E5.3, F22E12.1, F35C8.5, F35H10.10, F56F10.1, fard-1, fut-1, gba-1, gcp-2.1, gcst-1, gldc-1, glt-1, gly-5, gly-8, got-1.2, gsnl-1,
gst-36, gta-1, haao-1, haf-4, haf-9, hmit-1.3, hpd-1, inx-15, inx-16, ipgm-1, ipp-5, K12H4.7, kat-1, kcc-2, kin-16, kin-2, kvs-5, lev-11, ltah-1.2, mca-2, mct-3, mct-4, mdh-1, mdh-2, mev-1,
mrp-1, mup-2, mxl-3, myrf-1, nduf-9, ndus-8, nep-2, nhx-2, nhx-8, nkb-1, nkb-3, ntfc-1, oatr-1, pcp-1, pcp-2, pcp-3, pcp-4, pept-1, pgk-1, pgp-3, pmt-1, pmt-2, prdh-1, R07E3.1, rhr-1,
saeg-1, sdha-1, slc-36.2, sma-5, smd-1, soc-2, spl-1, sulp-7, swt-7, T10H10.2, T16G12.1, tax-6, tba-4, tdo-2, tnt-2, tpi-1, trak-1, tufm-1, ucr-1, ugt-16, ugt-17, ugt-22, ugt-48, ugt-58, unc-15,
unc-54, vha-1, vha-11, vha-12, vha-13, vha-14, vha-16, vha-4, vha-5, vha-6, vha-9, wah-1, Y16B4A.2, Y32F6A.4, Y32F6B.1, Y47G6A.19, Y7A5A.1, ZC434.9, zip-3, zipt-13, zipt-2.1, zmp-3, zyx-1

Gene set: ATPase activity, coupled to transmembrane movement of ions, rotational mechanism (GO:0044769)
